TIGD4 (tigger transposable element derived 4)
Homo sapiens, ChEA3 tissue library, urinary

Content: genes co-expressed with the factor in samples of this tissue

Co-expressed genes (300):
RP11-390G14.1, MTND5P16, AC016577.1, KLHL2P1, RP11-568K15.2, AC066615.1, HNRNPDLP2, RP11-142L1.3, GDI2P2, RP1-206D15.5, RP4-700A9.1, LYG2, CIR1P2, MTND2P23, RP11-690I21.1, RP11-382D8.3, RP11-731J8.1, RP11-453E17.4, AC008074.5, NPM1P39, RP11-334A14.2, AC108868.3, GTF2A1L, RP11-580P21.1, GMCL1P2,
CETN4P, NDUFB4P1, RP11-359I18.1, MTND5P25, RP11-392O18.2, MTCO1P46, RP11-55C6.1, RP11-50D9.4, HSPA8P19, YBX1P3, DPRXP1, RP11-588L15.1, RP11-157F20.1, TBCAP3, RP11-341N2.5, AC018892.3, RP11-365D23.4, LAMTOR5P1, RP11-134N8.2, TAFA1, RP11-420C9.1, RP11-311B14.1, HSPA8P18, CALR4P, MTND4P23,
RP11-562I5.1, AC140076.1, LRRIQ3, RP4-657E11.10, GAPDHP27, AC006427.2, TMPRSS11CP, HSPE1P13, RP11-529H22.1, MTND2P14, AC068724.1, RP11-488L18.6, AC006994.3, AC019097.7, LRRC39, RP4-635A23.4, AC009302.2, CBX5P1, RP11-592P9.3, DUTP1, FCF1P7, AC006335.11, VPS26AP1, PABPC1P7, COPS8P2,
AC097721.1, MORF4L1P1, AC019070.1, RP11-296O14.2, SERBP1P5, RP11-386I14.3, GAPDHP49, RP11-537E18.1, RP11-384A12.1, MTATP8P1, ATP6V0E1P2, EEF1B2P7, TXNP6, WDR82P1, RP11-739N20.3, VPS26BP1, PTGES3P2, RP11-272L13.4, ELOCP19, RPL21P23, TRIM60P14, RP11-568G11.4, SUMO1P2, RPL17P17, AC074367.1,
MIX23P3, RP11-231E6.3, HTR5BP, FCF1P2, NPM1P41, RP11-551G24.2, PDC, SETP12, FTH1P20, NAP1L4P1, PPP1R8P1, MTND2P29, GAPDHP39, RPL21P32, LRRC66, C1GALT1C1L, FTOP1, ZBBX, RLIMP2, RP11-218C23.1, HMGN1P8, HSPE1P19, HSPE1P25, EIF2S2P2, RP11-537I16.2,
MTND3P10, AGGF1P3, PJVK, RP11-430L17.1, RPL31P20, MTAPP2, RPS26P15, GAPDHP32, TPM3P7, AC007256.5, HNRNPA1P66, EIF2S2P5, MYOZ2, AK2P2, RP11-478C1.8, RPL18AP7, MTND4LP13, GS1-304P7.2, GAPDHP33, AC006994.1, DNAJC19P5, AC104651.3, PTTG2, RP11-4K3__A.3, MRPS18AP1,
AGGF1P10, HNRNPA1P39, AC090960.1, CH17-13I23.1, TBCAP2, RPL23AP30, PLSCR2, TRIM42, RP11-20I20.1, RPS24P8, RP11-641C17.2, RP11-225N10.3, GBP7, PTPN2P1, NDUFAF4P4, FAM204BP, MSTN, AURKAP1, RPL6P2, LTV1P1, C3orf49, ASB17, AC007919.19, RP11-206F17.2, MTND4P26,
AC016909.2, KATNBL1P2, AC069063.2, BANF1P4, RPL23AP36, AC009237.2, ZCWPW2, CFAP57, RP11-1008M1.1, KCTD8, RP4-566D2.1, RP11-545A16.3, RP11-378J18.6, UBE2V1P2, PDCL3P4, AC104058.1, AC018463.4, RPSAP16, RAD51AP1P1, FCF1P8, SETP10, CDKL2, HMGB1P3, AL356289.1, RP11-182I10.1,
RP11-163G10.4, RP11-330C7.3, RPS20P15, RP5-837O21.2, RP11-366M4.11, ANXA2P1, NDUFB1P2, DUXAP1, PABPC1P1, RP11-182I10.2, METTL18, RP11-203F10.6, A4GNT, AC007016.3, APOBEC4, DEFB122, COX6CP13, PDCD10, RPL23AP40, MTATP6P22, RP11-201O14.1, RP11-341G5.2, EEF1B2P8, RP11-320P11.1, RP5-1056L3.3,
RPL23AP17, RP11-775J23.2, RP11-144C15.2, RP11-445J14.1, RP11-111H13.1, AC012065.5, RP11-624D20.1, PP2D1, RP11-312B8.2, FTH1P3, RP11-343H5.4, RP11-481N16.1, SGO1P1, RP5-966M1.7, RP11-293K19.1, PRSS42P, AC021106.1, SLC2A3P2, HMGB3P14, STX19, NDUFAF4P3, ATP1B1P1, SNX5P1, MICOS10P4, RP11-296O14.1,
RP11-431K24.2, RP11-301G23.1, HNRNPA3P12, RPL12P20, EEF1A1P32, RP3-477M7.5, P2RY12, AC009303.3, CATSPERE, RP11-77O7.1, LRRC53, SOHLH2, AC009948.7, RP11-211A18.2, RP11-641C17.4, RP4-635A23.3, EEF1A1P25, MTND1P34, TMED11P, RPL21P40, ZBTB49, RP11-255E6.5, AC092638.1, NPM1P29, RPL7P17,
HESX1, RPL7L1P9, RP11-315D13.1, TUBB4BP5, RP11-333E13.2, MTND4P11, POU1F1, MTND5P5, RP11-767N6.2, RP11-360D2.2, TSEN15P2, RP11-674I16.2, PRDX3P4, ARL4AP2, ALMS1P1, RPEP3, RNFT1P2, HMGB3P9, CFAP276, RPL5P4, RP11-802O23.4, RPS3AP12, LDHAL6EP, FABP7P1, RP11-211A18.1
